ZNF148 (zinc finger protein 148)
Homo sapiens, DoRothEA, low-confidence levels D and E

Confidence scale: A (highest, curated) to E (lowest, predicted from motifs or co-expression)

Confidence D, negative mode of regulation (7):
- ODC1 (ornithine decarboxylase 1)
- SOX18 (SRY-box transcription factor 18)
- ADORA2A (adenosine A2a receptor)
- IRS2 (insulin receptor substrate 2)
- CDKN2A (cyclin dependent kinase inhibitor 2A)
- CXCL5 (C-X-C motif chemokine ligand 5)
- VIM (vimentin)

Confidence D, positive mode of regulation (3):
- MMP3 (matrix metallopeptidase 3)
- GAST (gastrin)
- RNLS (renalase, FAD dependent amine oxidase)
